phosphatidylinositol-5-phosphate binding
Drosophila melanogaster, Gene Ontology annotations

Binding to phosphatidylinositol-5-phosphate, a derivative of phosphatidylinositol in which the inositol ring is phosphorylated at the 5' position.

Identifier: GO:0010314
Parent terms: is a anion binding; is a phosphatidylinositol phosphate binding
Aspect: molecular function
Evidence codes: IBA biological aspect of ancestor; IDA direct assay

Genes annotated directly (3):
- CG15822 (uncharacterized protein): enables, IBA
- melt (melted): enables, IDA PMID:16054033; IBA
- sau (sauron): enables, IDA PMID:24786584
